Organism: Homo sapiens
Source: miEAA, miRBase Seed family mature

microRNAs (1):
- hsa-miR-4315

microRNA set: CGCUUUC
